Organism: Mus musculus (genes given as human orthologs)
Source: Harmonizome dataset MPO Gene-Phenotype Associations
Set type: phenotype
Association: gene-phenotype associations from phenotyping studies of knockout mice
Measurement: association by various assays depending on phenotype

Genes (528):
OVOL2, ODAD2, PCSK6, SMARCA4, ZIC4, PROK2, ARFGEF2, RND3, TMEM67, ZIC5, ADAM10, LAMA5, ID4, SUZ12, NUP50, KIF3B, C2CD3, LEP, PHACTR4, SMAD2, ATMIN, MAPK8IP3, CCKAR, CEND1, PYGO2,
PSEN1, DLX6, UNC5C, LDB1, PSAT1, CTNNBIP1, HOXB2, NDST1, SMG1, GLDC, SLC25A19, RGMA, LRP8, MIB1, AMT, ARHGAP35, GALC, CC2D2A, NEUROD4, TMEM107, CHD7, NEUROD1, LRP2, AK8, COQ7,
MECOM, APOB, MGAT1, TUBB2B, SKI, HTT, AXIN2, FOXQ1, TWSG1, LHX5, ITGB1, DYNC2H1, GRHL3, SCUBE1, SERPINE2, WNT1, CDK5, TCTN1, PALLD, EDA, KAT2A, PLCB4, KITLG, FZD9, TCOF1,
GAS1, ADGRA2, MARCKS, ITGA6, KMT2B, FKBP1A, CTNNA2, SCN8A, PAX6, ZBTB14, TINF2, REST, MTTP, CADPS2, KHDRBS1, CXCR2, EN2, MCPH1, ZIC3, B9D1, NFIB, TCF12, CTBP2, UCHL5, ULK4,
ITPK1, PTEN, MEN1, TIAM1, KIT, ADGRG1, ENPP2, NME5, BRCA1, NR2E1, RPL38, STK36, TTL, ZNF423, DNAAF4, INPP5E, GDF7, LGI1, PITX2, DLC1, INPP4A, DVL2, BDNF, PHGDH, KIF20B,
HES1, RTP1, VAX1, NFIA, ZEB1, IL6ST, DLG5, FIGN, NR6A1, DNM2, TLR3, ITGAV, BTAF1, ALX3, ASS1, ELOA, NPY2R, RYBP, LMX1B, MAPK7, L1CAM, ATXN1L, PLP1, VEGFA, POMK,
PDGFRA, NUMB, MAP1B, GPR161, TULP3, HSD17B2, XRCC2, VLDLR, YY1, STIL, TGIF1, PFKL, HMX1, ZBTB20, NUP133, PATZ1, HHEX, EP300, FREM2, FKBP8, NAPA, MIB2, DISP1, SEMA3F, SPTBN1,
LAMC1, MAP3K4, F2R, TRIM45, FEZF1, GTF2I, CELSR3, EMX2, THRA, FRS2, PURA, GRHL2, CDON, HESX1, APC, FOXJ1, EN1, CHRD, AHI1, TFAP2A, ID2, TCF7L1, CEP290, GADD45A, DNER,
HLA-DOA, KIF19, ASTN1, HHAT, DNAI1, IFT122, NEUROG2, ARL6, B4GALT2, PIP5K1C, AGO2, CTNNB1, OR8A1, CDK5RAP2, TFAP2E, CYP26A1, GSX2, JMJD6, LIAS, SPTAN1, DRD2, SIX3, TWIST1, RAPGEF2, VCL,
ZIC2, COL2A1, CNTF, F3, RELN, HECTD1, PAFAH1B1, KRAS, GTF2IRD1, CDH2, NPM1, NFIX, CCDC40, CHN2, NRP2, NR1D1, GLI3, DLG3, HIC1, KIF3A, MKS1, CASP9, PROKR2, GNB1, DNMT3L,
MLST8, BMPER, TEAD2, PAX2, TOM1L2, GFAP, SCRIB, CDK5R1, PAX5, SRGAP3, TMEM176B, INTU, MNS1, ZBTB18, FUZ, NF1, MTOR, WDR19, JUN, ABI1, CEP41, HAND1, COL18A1, ROBO4, MSI1,
KDM2B, INKA1, CCND2, DNAAF2, EGR2, RAB23, SIRT1, HOXB1, GLI2, CECR2, ATOH1, ROR1, DNAH5, BAG6, OLIG2, ZIC1, KCNJ6, LEF1, ITGB8, TP53, CXCL12, KIF7, NR4A3, MED1, TP73,
MBOAT7, GPR37L1, TRIM71, COMMD1, POR, FEZF2, PKD1, PLXNB2, PRMT3, NOG, NPHP3, DCX, RPGRIP1L, SHH, ASCL1, TPBG, STEEP1, LMO4, TCTN2, MAFB, PARD3, AK7, TBR1, IPMK, TSC1,
PTCH1, FBXO45, POU1F1, IFT57, MARCKSL1, LPAR1, LBR, OR51E2, SKOR2, RPL27A, PIGA, PTK7, MDK, DCTN5, FOXP2, CALR, DEAF1, COL10A1, BRAF, BRD2, LHX2, RERE, OPA1, FBXW7, MECP2,
PDPK1, SUFU, KAT6B, ABL1, FKRP, KIF27, PALB2, TBC1D32, PEX2, TRAF6, MYCN, NR4A2, FGFRL1, SLX4, LLGL1, MID1, JAM3, CREBBP, SYNPO, MSX2, PTPN6, YBX1, MBD1, MTHFD1L, SPAG6,
CCDC57, SALL2, BCOR, DSCAM, PGAP1, TCF4, ATP11A, APH1A, LRP6, TP53BP2, SOX11, ERBB3, SLC39A4, CERS1, CCDC88A, MEGF8, TBATA, NODAL, GNPAT, IFT88, MBD4, BMP7, OLIG3, TRAM2, SP8,
ERP44, MET, NCOA6, IGF1R, DHCR7, SSBP3, OR10A4, DYNC2LI1, CFL1, LHX8, HOXA1, RAD9B, TAL2, MTF2, LMNB2, RORA, MAGOH, VANGL2, SLC40A1, FURIN, LMX1A, CACNA2D2, TDO2, RALA, HIRA,
NHERF1, NINJ1, SMURF2, SPINT2, OTX1, CITED2, SLC17A5, BCL10, FOXP4, IFT140, DLX5, TRPM6, APAF1, OPHN1, WASF1, HDAC4, PTPN9, GRID2, LHX1, HYDIN, VAC14, EGFR, CACNA1A, KDM6A, NME7,
SMARCA1, USP18, SMARCC1, CCNF, PFDN1, ARX, SOCS7, NTRK2, RDH10, SEMA4C, NPAS3, NDEL1, HSPA5, PFDN5, DPCD, FAT1, SMAD5, IFT172, DLX2, ALKBH1, ELP1, CRIPTO, CSNK2A1, ACP2, KCNA1,
MYH10, CYFIP2, FGF8, E2F5, CXCR4, FOXC1, RPL24, DLL1, RNF111, FOXG1, TXN2, MSX1, PRX, TTBK2, NPY1R, VAV2, UBR5, RFX4, HOXA2, LUZP1, FOXH1, FOLR1, ADD1, AMBRA1, PTF1A,
PAX3, POMGNT1, TDG, PEX5, SALL4, HSD17B7, GBX2, CASP3, SOWAHB, SALL1, HDAC8, BMP2, OTX2, NOTCH3, NEK1, TOP2B, CCL22, BBS1, FBLN1, CYCS, NUAK2, ATP2C1, SHROOM3, DAB1, HSPG2,
MKKS, SPEF2, PTBP2

Gene list: abnormal brain development
aberrant or incomplete differentiation of the brain (Mammalian Phenotype Ontology, MP_0000913)
Link: http://www.informatics.jax.org/searches/Phat.cgi?id=MP:0000913
